Gene set: Decreased Susceptibility To Kidney Reperfusion Injury MP:0004042
Species: Mus musculus
Database: Enrichr library MGI Mammalian Phenotype Level 4 2024
Set type: genes associated with a phenotype
Resource: http://www.informatics.jax.org/

Genes (16):
Adora3 Ccr2 Cd44 Colec11 Cx3cr1 GUCY2GP Il1r1 Mep1b Myd88 Nos2 Parp1 Smad3 Thbs1 Tlr2 Tlr4 Wdr83
